Gene list: Abnormal Digit Morphology (MP:0002110)
Species: Mus musculus
Database: Enrichr library KOMP2 Mouse Phenotypes 2022
Set type: genes associated with a phenotype
Resource: https://www.mousephenotype.org/

Genes (54):
- Zc3h8 (zinc finger CCCH type containing 8)
- Scel (sciellin)
- Tyro3 (TYRO3 protein tyrosine kinase 3)
- Myo10 (myosin X)
- Prss48 (serine protease 48)
- Spry4 (sprouty RTK signaling antagonist 4)
- Cd38 (CD38 antigen)
- Ano2 (anoctamin 2)
- Zfat (zinc finger and AT hook domain containing)
- Cog5 (component of oligomeric golgi complex 5)
- Asphd1 (aspartate beta-hydroxylase domain containing 1)
- Sgip1 (SH3-domain GRB2-like (endophilin) interacting protein 1)
- Fgf20 (fibroblast growth factor 20)
- Twist1 (twist basic helix-loop-helix transcription factor 1)
- Krt26 (keratin 26)
- Dennd10 (DENN domain containing 10)
- Gdf6 (growth differentiation factor 6)
- Smoc1 (SPARC related modular calcium binding 1)
- Itgb6 (integrin beta 6)
- Nuggc (nuclear GTPase, germinal center associated)
- Galk2 (galactokinase 2)
- Fbn2 (fibrillin 2)
- Psen2 (presenilin 2)
- Flt3 (FMS-like tyrosine kinase 3)
- Spata31f3 (spermatogenesis associated 31 subfamily F member 3)
- Proser2 (proline and serine rich 2)
- Thoc1 (THO complex 1)
- Dnajb12 (DnaJ heat shock protein family (Hsp40) member B12)
- Krtap7-1 (keratin associated protein 7-1)
- Dnase1l2 (deoxyribonuclease 1-like 2)
- Psmb11 (proteasome (prosome, macropain) subunit, beta type, 11)
- Ascl5 (achaete-scute family bHLH transcription factor 5)
- Pias2 (protein inhibitor of activated STAT 2)
- Kif16b (kinesin family member 16B)
- Nxn (nucleoredoxin)
- Ngfr (nerve growth factor receptor (TNFR superfamily, member 16))
- Ajuba (ajuba LIM protein)
- Cnpy4 (canopy FGF signaling regulator 4)
- Hunk (hormonally upregulated Neu-associated kinase)
- Pstpip2 (proline-serine-threonine phosphatase-interacting protein 2)
- Ndufs7 (NADH:ubiquinone oxidoreductase core subunit S7)
- Trip13 (thyroid hormone receptor interactor 13)
- Ift172 (intraflagellar transport 172)
- Chuk (conserved helix-loop-helix ubiquitous kinase)
- Odaph (odontogenesis associated phosphoprotein)
- Cimap1b (ciliary microtubule associated protein 1B)
- Ccr3 (C-C motif chemokine receptor 3)
- Cct5 (chaperonin containing TCP1 subunit 5)
- Cs (citrate synthase)
- Marveld3 (MARVEL (membrane-associating) domain containing 3)
- Pglyrp4 (peptidoglycan recognition protein 4)
- Pitx1 (paired-like homeodomain transcription factor 1)
- Ptchd4 (patched domain containing 4)
- Btbd7 (BTB domain containing 7)
